GO term: NEDD8 conjugating enzyme activity
Species: Caenorhabditis elegans
Database: Gene Ontology annotations
Description: Isoenergetic transfer of NEDD8 from one protein to another via the reaction X-NEDD8 + Y = Y-NEDD8 + X, where both the X-NEDD8 and Y-NEDD8 linkages are thioester bonds between the C-terminal amino acid of NEDD8 and a sulfhydryl side group of a cysteine residue.
Identifier: GO:0061654
Parent terms: is a NEDD8 transferase activity; is a ubiquitin-like protein conjugating enzyme activity
Aspect: molecular function
Evidence codes: IEA electronic annotation

Genes annotated directly (1):
- ubc-12 (NEDD8-conjugating enzyme ubc-12): enables, IEA
